Organism: Mus musculus
Source: miEAA, miRPathDB GO Biological process mature

microRNAs (2):
mmu-miR-664-3p, mmu-miR-503-5p

microRNA set: male courtship behavior
